PIPERTRAMINE
Homo sapiens, DGIdb

Targets (5):
- CHRM3 (cholinergic receptor muscarinic 3): DTC
- CHRM4 (cholinergic receptor muscarinic 4): DTC
- CHRM2 (cholinergic receptor muscarinic 2): DTC
- CHRM1 (cholinergic receptor muscarinic 1): DTC
- CHRM5 (cholinergic receptor muscarinic 5): DTC
